# ZNF14 (zinc finger protein 14)

Organism: Homo sapiens
Source: ChEA3 tissue library, all tissues
Content: genes co-expressed with the factor in samples of this tissue

Co-expressed genes (300):
LRRC40, ZFP37, AC004945.1, RP11-74D7.1, OR9N1P, XCL1, SCAND3P1, HDAC2, AC017035.2, IL12RB2, RPL17P40, FTLP1, INTS2, GPR137C, METTL25, XCL2, LDHAL6B, ARSF, ACTR6, ZNF417, ROBO2, RP11-277I20.3, UNC79, PCDHA6, EXOC2,
RP4-738P11.3, KLRC4, USP49, CTD-2575K13.6, RP1-168P16.3, TAS2R43, TNR, DIRC3, RP11-673D15.8, RPL9P3, SOX5, LHX4, PCDH11X, ELOVL6, VIP, DHX36, TGDS, TRBV19, KAT6B, ZNF420, TATDN2P2, ARRDC3, AP4B1, FAM117B, UBXN2B,
STMN1, RCC2P6, ZNF480, RUNX1T1, RP11-428G5.7, SF3B1, SRSF6, DYRK1A, ELMOD2, RP11-170N16.2, SRSF3, PCDHB18P, NPAP1P3, HMGB1P27, CCDC38, LCOR, NANOGP5, KLRC4-KLRK1, ZNF430, ACTR3B, ACVR2A, PFN2, CCDC163, SKAP1, RP11-646I6.3,
OR7E7P, THUMPD1, THAP6, DCX, RAX2, RP11-288K12.1, BCL11A, AC094019.4, GGA2, AC008565.1, FOXL2NB, RP5-1174J21.2, AC244489.1, RP11-708L7.7, MMS19, ZNF770, VIPAS39, PLPP6, C3orf49, TRIM66, RP1-138B7.4, CEP15, GRIA2, MCPH1, RP11-812I20.2,
SOX4, MORF4L1, TNPO1P1, RSPRY1, SYN3, ZNF555, C12orf60, CTD-2012J19.1, NEUROD6, HELZ, RP11-15G8.1, USP8, ZNF621, HCRTR2, RP11-325E14.2, ANKRD49, CTA-268H5.9, PIBF1, NUDT3, OR6M1, ZNF736P9Y, SLAIN1, SBNO1, ZNF286A, ARL17B,
DNAJC18, MCHR2, RAB39A, ARMC8, MINDY3, TCF4, MTND5P1, ZDHHC15, CEP57, NRXN1, DDX10, KIF2A, FAM86B2, NDE1P2, EIF1B, RPL30P13, IFT81, USP3, KIAA0408, SOX11, RPSAP23, YBX1P2, RP11-533K9.3, KMT2E, RP11-480G7.2,
YWHAQP6, PCDHA8, PHF11, FTSJ1, FGD5P1, EPHA5, ZNF37A, RP11-395M19.1, BCL11B, ZFP28, C12orf76, CTC-412M14.5, KLRG1, EFR3B, HTRA4, DPYSL2, KLF7, PCDH11Y, PDE6A, TCF23, RAB41, LL0XNC01-116E7.5, NEDD1, AC011155.1, AC002429.5,
RPL5P4, LY6G6E, ZNF286B, KCNV1, SDE2, RPL21P38, HTN3, USP47, SLC35H1, PRORP, ZNF829, RP11-1016B18.1, ZFP14, RP11-152F13.10, OLA1P3, USPL1, ALKBH8, ZNF773, RP11-33B1.1, HEATR4, CCDC90B, RP11-109L13.1, RP11-369K16.1, TRAPPC2, ADRB3,
ETNK1, RPAIN, RP11-640N20.8, RP11-409K15.1, KCNQ3, HTR3B, POU5F2, MARCHF6, MLLT11, YPEL1, POLR3B, HUNK, PABPC1P11, ARMC1, C6orf62, SLC30A9, ZCCHC2, CTD-2192J16.17, USP9Y, LDHAL6CP, CLCP1, GRK4, NYAP2, ZNF570, RP11-345J4.3,
ZNF233, TATDN1, CXADR, FAM110B, BSND, KLHL28, ZNF250, TUBE1, CNBD1, PCM1, POLG2, ZNF525, HECA, BPIFB9P, RP5-1000K24.2, ZNF292, GRIK2, HECTD1, PPP5D1P, TSPAN31, RPL12P29, ZNF667, NPIPA8, WBP11, TTC5,
APOL4, MYT1L, ST8SIA4, RP11-77O7.1, AC063976.7, RP11-455G16.1, CSTPP1, NUB1, AC006335.11, GAPDHP32, RP11-177B4.1, ZNF500, LRRTM3, YWHAQP5, TMEM116, DCLRE1C, NXNL2, SLC9B2, TADA2A, AK6, RP1-159M24.1, PTBP2, XKR4, ADAMTS16, PTCD3,
SRSF9P1, CEP290, ARG2, ZNF542P, MOSMO, CRBN, PHIP, RP11-449H3.3, CHL1, RP11-266L9.1, MESP2, CALM2, NCMAP, RP11-313J2.1, TRAV10, RAB3IP, AL365202.1, CCDC171, PCDHA9, GPR17, RP3-355L5.3, LARGE1, SUCLA2, RP11-392A14.9, TCERG1
